Organism: Homo sapiens
Source: ChEA3 tissue library, breast
Content: genes co-expressed with the factor in samples of this tissue

Co-expressed genes (300):
RP11-564C4.4, RP13-60P5.2, MTCO1P44, RP11-414H17.2, GAPDHP56, AC138517.5, UBALD2, CTB-162E12.1, DEFB129, RP13-238N7.2, COX6CP5, RP11-325K19.6, RP11-281B1.2, HSPD1P15, SRSF9P1, RARRES2P6, BCRP6, RP11-111E14.2, RPA2P1, MTND2P19, RPL7AP69, RAX, RP11-666A20.3, VN1R11P, MTND1P27,
AP000593.6, RP11-565H13.3, KCTD15, IGKV3-25, BUD31P2, RP3-435K13.1, CTD-2319I12.3, PRAMEF2, RP3-445O10.1, POM121L12, OR5B21, RP11-108N13.1, IGKV2-26, ALG3P1, ZNF852, CTB-78O21.1, SALL4P7, OR4A48P, DEFB125, MAS1LP2, RP11-432N13.2, SIX6, RP11-241M13.2, SGO1P2, PGBD4P4,
DBIP1, RP1-232L24.1, DUSP29, RP11-40B20.1, RP11-638L3.2, NECAP1P1, RP11-641C17.3, PSMD7P1, OCM, RP11-163O19.3, COX6CP1, RP11-511B7.1, AC007041.2, IFNA22P, AL121657.4, OR52X1P, NDUFS6P1, GUSBP10, PLA2G3, RP11-688H10.1, RP11-175P19.2, MED28P4, RP11-1021O19.2, MORF4L1P5, OR8G7P,
RP11-313I2.13, RP11-646J21.7, HOXA3, OR1N1, RPL21P103, C6orf118, AC245015.1, RP1-76C18.1, RPS3AP30, FAM86MP, A4GNT, RP11-768G7.1, MIOX, RP11-57B24.2, RPL32P33, API5P2, SETP22, RP4-791K14.2, MTCO3P42, KRTAP1-1, RP11-212J19.1, RPS26P5, IGKV3D-25, IGKV2D-26, LINC02914,
SAMM50P1, SPATA31D3, GUSBP6, RP11-497J7.2, RPL29P22, ATG4AP1, OR7E26P, KYNUP3, PGAM1P13, LINC03042, PBOV1, HNRNPA3P3, NELL1, ZNF705A, TIMD4, LCMT1, OOSP1P1, TEDDM1, VPS35L, AC013474.4, OR8H1, ADAM7, KRT18P46, ERN1, AC104306.4,
TRIM42, KRT25, SNRPGP14, SEPHS1P4, RP11-19H6.1, RPL22P18, LRRC71, MRPS5P4, AC007386.3, RP11-665C16.1, FAM201B, MYCLP1, PSMA6P4, OR2V1, MC2R, AKAIN1, REXO1L5P, RP11-386B13.1, RP11-310A13.2, RP11-404F10.6, FAM86B1, DNAJA4, AC017079.3, RP11-8P13.1, UBBP2,
TRBV6-6, CTC-448F2.6, PRAMEF1, AC090453.1, SPACA5B, RP11-215D10.1, NDUFAF4P3, PRTG, IPO8P1, RP11-1148O4.1, PPP1R3A, CYP4F35P, SIGLEC21P, PRAMEF14, CHRNA2, RP4-654C18.1, AC133644.3, RP11-42O15.2, GS1-259H13.7, KCNJ5-AS1, CFAP100, UBA7, TRAV21, ELOCP19, SLC25A52,
RP11-641C17.1, ADAM20P2, TBC1D10A, LCE1C, AC007875.2, PDE4DIPP1, RP11-157D18.2, OR4A47, REC114, UGT2B25P, THNSL1, CTD-2262B20.1, CELA3A, THAP12P6, CFAP20DC, RP11-274B18.3, TUSC2, RP1-249H1.3, MARK3P1, DRG1, B4GALT7, KRT8P40, RP11-459D22.1, OR52M2P, TINAG,
RP11-122C5.2, RP11-241F15.5, TEKT3, IGLL1, OR4C4P, RP11-145E5.5, CTXN2, ZNF622, OR51H1, RP11-313I2.5, NDUFB4P6, SPANXN2, NUBPL, DAND5, ZNF165, KCNA3, RP11-793H13.12, SAP18, RP11-432M8.8, BMP15, RPL34P26, KCNH7, SLC25A1P4, CNBD2, CHMP1B,
TRIM77, ST8SIA5, RP11-514O12.4, DCTN2, OR8S1, OLAH, RP11-613M10.9, GPR65, BEND7, RP11-603B24.6, AC004066.2, CTD-2647E9.1, RPL30P4, TIMM44, AC109631.1, GRID2IP, TRGV1, OR4A9P, RP11-511H9.3, RP11-522B15.6, AC005300.5, NIFK, RP11-261B23.2, SLC19A4P, TSPYL3,
BRI3BPP1, RPL37P6, IGLL3P, SLC14A2, STK32A, STX1B, RP11-420K14.6, TULP1, PSAT1P2, RP1-217P22.2, RP11-763B22.11, IGHVII-20-3, SPACA5, CDX4, POU1F1, ZG16, OR4F17, SNX31, RP11-1396O13.13, PAX1, RP6-127F18.2, G6PC2, AP3M1, KYNUP1, RP4-581F12.1,
EIF5AP2, SH2D3A, OR4N1P, RP11-133K1.1, LETM1, ICOS, EIF4BP9, TMEM150B, AC118758.1, KCNG4, FHAD1, EPHX3, ASB1, TPI1P1, OSTCP5, PPP1R36, NXF2, RP11-262H14.5, KANSL1L, AC098826.4, CDK8, TMIGD2, ECD, GTF2H2C, RP11-493L12.6

Transcription factor: KLF1 (KLF transcription factor 1)
